heme A synthase activity
Saccharomyces cerevisiae S288C, Gene Ontology annotations

Catalysis of the reaction: Fe(II)-heme o + 2 acceptor + H2O = Fe(II)-heme a + 2 acceptor-H2. The conversion of heme o to heme a occcurs by two successive hydroxylations of the methyl group at C8 using water as the oxygen source. The first hydroxylation forms heme i, the second hydroxylation results in an unstable dihydroxymethyl group, which spontaneously dehydrates, resulting in the formyl group of heme A.

Identifier: GO:0120547
Parent terms: is a oxidoreductase activity, acting on CH or CH2 groups
Aspect: molecular function
Evidence codes: IBA biological aspect of ancestor; IEA electronic annotation; IGI genetic interaction; IMP mutant phenotype

Genes annotated directly (1):
- COX15 (Cox15p): enables, IMP PMID:11248251; IGI with YAH1 PMID:11788607; IMP PMID:26940873; IEA; 1 more
